Set: H3K27me3 Mesenchymal Stem Cell Derived Adipocyte Cultured Cells
Species: Homo sapiens
Database: Enrichr library Epigenomics Roadmap HM ChIP-seq
Set type: genes marked by a histone modification in a cell type, from ChIP-seq
Resource: http://www.roadmapepigenomics.org/

Genes (1206):
JAKMIP2, GHSR, CDHR5, ZCCHC18, PTGDR, CSH1, MMRN1, GAL3ST2, F2RL1, COCH, ADAM30, ADAMTSL2, KRTAP13-2, SYT5, SCN9A, KRTAP13-4, NMNAT2, FOXC2, SERTM1, LILRA1, PCDHAC1, A1CF, CEACAM7, GZMH, NMBR,
DGKZ, MOGAT2, GCK, IL17C, HAPLN1, PDZRN4, RAMP3, ADAM19, KRTAP9-9, REM2, VAT1L, SPINK2, DBX2, FOXI2, KLHL23, ENTPD2, KCNK9, ZDHHC19, AK5, CACNA2D3, ITLN2, CHRNB3, STOX2, SGCA, FAM90A19,
MIXL1, KRTAP9-3, RAB3C, ZDHHC11B, HECW2, SYT1, AKR1B10, CNDP1, CYP24A1, NKAIN1, SYNE1, VWDE, MAGEA9B, PKD1L3, MAGEA6, ARMCX1, EGFLAM, KCNH1, NLRP6, DPYS, ZNF804B, KRT6A, RASSF2, NPW, INPP5J,
PCYT1B, EPHA3, USP26, NRIP2, KCNH6, SLITRK3, REM1, IQCF5, CYP46A1, FAM90A2P, DAPL1, ADRA1A, CST6, PRX, GABRG3, VSTM2A, CD34, TMPRSS12, CDH18, NANOGP8, SPIC, CELA3A, OPRM1, TYRP1, PLA2G2D,
DKK3, CABP4, RTBDN, IFNA8, TCEAL5, VASH1, DEFB119, SERPINA12, PKHD1L1, AVPR1A, FAM90A12, NEUROD6, PCDH15, COL11A1, FAM90A14, MAGEB4, STAB2, IFNA4, SIGLEC11, GABRA2, SLC9A7, SYTL2, CD93, EPO, CLSTN3,
SPRR2A, NWD1, DLEC1, OR8D4, VSNL1, DOCK3, SAG, MYBL2, JAM2, PSG6, PATL2, ST6GALNAC2, B3GNT4, DLG3, PLVAP, GAS2L2, TSPAN15, FAM131B, HYDIN, CTXN2, MCAM, CNIH3, FGFR4, DNAH12, MPPED2,
ATG9B, SLC16A14, SIGLEC14, CD3D, BCL2L10, SYT10, MAGEA11, PGPEP1L, IL13, COL14A1, EFNA3, OTX2, CNTN4, CTNNA2, CASR, PLD5, CORO2A, TGM3, NOS1AP, RUFY4, EMX1, DPYSL3, IL13RA1, IGFBP3, MC2R,
AMHR2, KHDRBS2, PPP1R14C, ITGA8, DKK2, DOCK10, GRM7, SEMA6A, ASPRV1, LILRB5, OR51Q1, TNIK, PKD1L2, CCKBR, IFNA14, KLHDC7A, OR52E4, OR2AG1, HELT, PRSS22, BPIFB4, LCE6A, DPPA3, SIGLEC10, SRD5A2,
CELSR1, TLX3, S1PR5, VWA3B, FOXJ1, PDGFB, IL17RD, TNK1, ZNF365, SLC2A14, ZNF423, OR9A2, NDST3, OR10G8, EML2, IFNA16, ST8SIA4, PHF8, ALG1L2, THBS4, CXCL5, DPEP1, IL9R, HAS1, ARMCX4,
ADAM7, PLS3, TTC9B, NKPD1, KCNJ3, KRTAP10-5, RARRES2, CPA2, GALNTL6, PIK3CD, CHRNA5, RFX6, GRIN2D, ARL5C, FAM90A23, GH2, FAM90A18, LRRC61, CH25H, SLA, TMEM132D, PPM1N, MEP1A, CD180, CHN1,
SPRR2G, MDGA2, ST6GAL2, CNTNAP2, RGS11, CBLN2, NKD2, CD244, UGT1A5, MGAT4A, PAX6, INSRR, PCSK9, FUT7, UCMA, CYP3A5, PABPC4L, SDR42E1, RALYL, FGR, GPR149, TACR3, GRXCR2, FRMD5, NPBWR1,
CCNJL, COL2A1, KCNIP2, PRKAG3, ITGA2, TUBA4A, NT5C1A, KEL, CLCN4, SPTBN2, MC3R, TEKTL1, NRSN1, COL9A3, CEACAM6, SATB2, SPINK8, KRTAP9-4, EFCAB3, NRG1, DLX4, MSI2, IFNA1, ECEL1, TTLL10,
ABAT, ETNK2, SEMA6D, EPHB1, SCG3, RASL10A, GRM1, ST8SIA1, GABRB3, ZYG11A, OR51E1, LILRA2, EGR2, LCE1C, OR8D1, TCEAL3, MIR34C, CDKL5, SLC35F3, TBC1D30, NTF4, CIMIP2A, VSTM2L, CIDEA, LAMC3,
SERPINB11, NANOG, GDAP1L1, SLC6A3, POU3F2, GIPC3, MYO16, UGT1A3, CDH8, CDH10, MCOLN2, SYN1, KCNS2, SACK1B, RBM11, SLC26A9, DYDC2, OR2AG2, SLC6A14, CMA1, CDKL2, UGT1A8, FXYD3, ICAM1, RGS16,
OFD1, SPOCK3, CHAD, MECP2, VIPR2, LGSN, EPHA5, TECTB, PRLH, LRRC3B, KLHL15, PCDH10, BHLHE22, FLRT2, SLC35F4, MIP, PGR, SPHKAP, SNCAIP, PON3, IGF2BP3, RYR3, RAMP2, ELOVL2, SCIN,
GRIN3A, HCAR1, FMN2, IL1R2, CYP3A43, BARHL2, NAT8, EXPH5, KLHL31, SCML4, GRIA4, DYSF, NFE2, GABBR2, OR6X1, PIM2, PKP2, CHRNE, SLC2A7, MIR192, PRM2, OR10A6, DEFB125, IFNA17, COL24A1,
CXADR, TMEM145, DYDC1, ASCL1, PROX2, ZCCHC12, CSMD3, TMEM179, OR4K2, LMX1A, RAP1GAP2, MAGEA10, PDE1C, HAPLN3, ATP6V1B1, SEMA3G, GFRA3, RAB6B, TUBA8, GRM6, PCDH7, RAG1, PITX2, STX11, FAM90A8,
IFNA7, KLK1, FAM90A9, TAS2R39, SLC16A12, KRTAP10-6, LY75, ITGA4, MYOD1, ADAM22, MERTK, MIR20B, KCNC3, PSORS1C2, HUNK, PRAF2, CHRM4, SULT2A1, FGD3, ENPEP, KCNMB2, LFNG, JUP, DHRS2, FRG2C,
ARMCX3, FRMD3, SLC7A14, FAM90A5, CHODL, CRNN, SLC16A9, MIR653, LCE1B, RBM20, IL36B, GP5, UGT1A10, KCNK6, WAS, SP9, KRT7, APOC3, ASCL4, NPAS4, OR10G9, SLCO2A1, CGN, RNF212, NRXN1,
DOCK8, MKRN3, NLGN4X, CELA3B, MYCN, MIR205HG, NRARP, RGS14, PEX5L, TMEM213, CLEC4D, RIPPLY2, SLC25A43, FAM124A, CPNE2, MMP11, EVX1, IFNA2, OXGR1, ANKK1, CCL23, ZSCAN4, FAM90A13, ZNF711, KCNIP4,
MAGEB1, CASKIN1, DEGS2, COL25A1, OLFM3, SCGB1C2, RPL36A, OR1I1, C4BPA, FRMPD1, SGK1, SERPINA10, NANOS2, TBX20, EPHB4, BEST2, CD24, SIRPB1, SLC35D3, ACVR2B, SPRR2D, MPEG1, LZTS1, KRTAP10-10, KRTAP10-2,
PAQR9, CADM2, EIF4E1B, TEKT2, CBLN4, NEBL, GLT1D1, COLEC12, FOLH1B, PTGFRN, PHYHIP, SPACA1, PSMA1, OR52B2, LYN, FAM162B, KRTAP9-6, UGT1A7, KRTAP10-9, ASXL3, SPEG, IL36A, RETN, FAM90A1, GPR88,
MAK, SHROOM2, EDDM3A, DSC3, DISP2, LSAMP, KIAA1217, MARCO, ANGPT4, ETV4, CHST9, OR6A2, NPTX2, GRIA1, CEACAM1, NKAIN4, STK33, BORCS8-MEF2B, TLR2, LRFN5, PAX4, FAM90A7, SLC16A6, COX6B2, SLC38A1,
MAGEA3, CYP2S1, RASL11B, KCNV1, EPHX4, CLDN9, TBC1D8B, RAB3B, FAM78B, GALNT6, FRG2B, ILDR1, GNG7, MSMB, LRRC43, SIRPG, ITLN1, EPHA7, RAB19, SLC1A2, CLVS2, FSTL5, OR8B12, CNTNAP5, NFE2L3,
MAGEA4, KCNA3, OTOP1, SHISA9, L1TD1, TOX3, MC5R, NRN1, KRTAP10-11, TEAD4, ITGA11, OCLN, NXPH1, ZDHHC11, CDO1, NETO2, LILRB1, PCDH20, CHRNA7, EPHX3, C2CD4C, KLF5, PSG3, MIR363, MLPH,
KRT4, CARD11, PLA2G12B, KIF26A, FOXE1, NOBOX, TCEAL8, USP50, BANF2, SLC4A5, MIR19B2, KCNE3, PRSS1, KCNT2, TPD52L3, MMD2, MTNR1B, KCNMA1, GPR139, KRT6C, MIR147B, ARAP2, RBPMS2, CSRP2, TTR,
FAM90A10, RD3, SPTSSB, ACP5, TMPRSS3, IRGC, ANO7, CRH, RAB17, CAMK1G, PLK5, NRG3, KCNE4, MRAP2, MAGEA8, TSLP, WIF1, SLC5A7, NCAM2, NAT8B, ST8SIA2, CRYBB2, PCDHGA5, AOX2P, ADAMTS19,
ACADL, AGBL4, SH3GL2, CD48, GLRA2, MFSD6, SIGIRR, MAGEA9, CREG2, GALNT13, KCNMB3, RGL3, HHATL, ESYT3, SLC11A1, GPHB5, TMEM196, FAM90A17, SLC22A16, SH3GL3, MAST4, PTPRR, SLAIN1, KRT6B, RAPGEF4,
HOOK1, FABP7, UGT1A9, DOC2GP, MIR374C, MMP28, MIR532, KIRREL2, UGT1A6, FUT9, PCDHAC2, MYO7A, HTR1B, MRGPRX2, CALB1, PSG1, HTR5A, EPCAM, UBQLN3, GALR1, MT3, CORO1A, PF4, CD177, KCNK18,
KCNH7, P2RX1, TNFSF9, SMYD1, CD8A, IFNA10, CRYGA, TCF24, GNG13, FNDC9, MIR759, CLEC4G, NETO1, GREB1L, IL1RAPL1, KCTD14, WNT2, SLC6A4, TMEFF2, EDN2, DACH1, WDR86, GREM1, IAPP, PAPOLB,
MKI67, CCDC63, PRDM6, GABRA5, NOXO1, NKG7, MALL, RTN1, AKR1B15, CIMAP1D, OLIG3, PPFIA2, SGCZ, PRKX, PREX2, CFTR, PLIN5, F2RL3, PRSS57, CNFN, NINJ2, SCUBE2, TCF21, ADAP2, BAIAP2L1,
PTN, GPR15, OR8A1, HCN1, FAM90A27P, GRIN3B, BMP6, MEOX2, PAMR1, CSHL1, GIMAP8, APBA2, TRPM3, IKZF1, SYT14, GIPC2, RNF39, PDE4C, MEF2B, SCGB1C1, NSUN7, GALNT3, PLCB4, SLC27A6, OR9G1,
B3GALT5, FSIP2, KIAA1549, CLVS1, TTC34, INPP4B, PSG8, KRTAP10-1, DLGAP4, WFDC9, GJB1, NR0B2, DHDH, ECHDC3, PLXDC2, CD8B, RASGRP4, MIR1179, APC2, TGFB2, CCL15, FOXQ1, KRTAP10-4, GLB1L3, IL12B,
KRTAP9-8, SMOC2, ITM2A, RBFOX1, PSG7, RTN4R, NDNF, NXPH2, KRT28, NXF3, SLC23A2, IL17F, OGDHL, TRIM67, DLGAP2, PCDH17, SLC34A3, OTP, SLCO5A1, ABHD12B, TLL1, OVOL2, PSG4, RCAN2, SH3PXD2A,
PF4V1, XKR5, PTGER2, FAM90A20, PLCG2, GJA8, SNCB, LRRC25, SPRR2F, EREG, GADL1, LY75-CD302, GLDC, CADM4, RASSF10, KRTAP10-12, SYT13, TTPA, LIPI, SORL1, L1CAM, SIGLEC5, SLC7A8, FAM90A24, HS3ST1,
TMEM229A, SCNN1B, SAMD5, RGS7, KLHL4, WNT3A, LILRB2, FAM90A26, HS6ST3, N4BP3, TRAF3IP3, SPRR2E, CYP2A13, MRGPRX3, FSCN2, PIEZO2, SLC4A8, ACTL6B, NPFFR1, DNAJB8, MIR421, GABRR1, OPTC, STAC, VSTM5,
KCNQ5, IGF2BP1, FABP1, PRSS2, LUZP2, CELSR2, CDH7, RGS6, LRP1B, CHST6, CD8B2, GNG8, CHRM2, FERD3L, HMGCS2, IFNA13, BPIFA1, MIR194-2, FRG2, SATB1, SIPA1L2, B3GAT2, UNC93A, CTNND2, PIP5K1B,
DAPK2, CLDN18, RIMS1, MUC17, HCRTR1, MIR92A2, WNT8B, UGT1A4, IFNG, IKBKG, SNX22, LDB3, PTPRD, RIT2, SLC5A8, IFNA5, CPA3, CCL24, IFNA21, GPR63, CACNG2, UNC5D, PRDM13, OR10G4, PDE3B,
SSTR5, CTNNA3, SSTR1, HMGCLL1, SLC2A3, SLC37A2, KRTAP10-3, PRKY, DOC2B, CEACAM5, TDRD9, COL6A6, CD3G, CER1, PEBP4, DRD3, NTN4, MIR374B, GLDN, OR51G2, GABRA3, FAM151A, MAGEB2, SPRR2B, PSG9,
EDA2R, TEK, NIPAL1, DPP6, CACNA1E, PATE1, NLGN4Y, TFAP2D, KCNG1, SYNGR3, RBM46, SORBS2, CYP4F22, FADS6, SRPX2, BTN1A1, MIR190B, TAS2R7, RNASE3, TF, GH1, CRISPLD1, CCR4, LCE1E, WDR72,
PCDHB1, RTP1, RUNDC3A, SIGLEC16, ZDHHC23, CRCT1, WFIKKN2, PLCXD3, GPR143, TRO, NLRC3, TAS2R40, NKX6-1, ABCB4, SLC24A2, ARHGAP40, TGM2, VSX1, CHST5, GPRIN3, EMB, OR52A5, CKM, NKX3-1, FUT2,
MAMDC2, SYT6, PLAGL1, RSPO3, TMEM174, DMRT1, CCR8, MEST, RASSF6, BCL2L14, ENTPD3, NPNT, LILRA6, MCHR1, PPP1R17, AIPL1, SORCS1, DTX3, ACTL9, APOB, TMEM130, MIR1264, ALG1, FAM90A22, STK32A,
ATOH7, WFDC5, SNTG1, ANXA3, SERPINA7, PLS1, MIR18B, LYPD6, CLDN3, POU2F2, ST6GAL1, CYP2A6, CHIC1, CHN2, PIWIL1, CRISP2, ZBTB46, TG, EDDM3B, HCRTR2, DSG2, CYP2A7, NTN3, COXFA4L2, PTPRT,
LIM2, SOWAHB, CLDN1, GARNL3, FGF12, AIFM3, SLC24A3, MTUS1, NOSTRIN, DES, DNAH11, SH3BGRL2, NPM2, CXCL6, DLL1, NKX1-2, TMCC2, GLRA3, SHISA6, OR10T2, ANKRD45, EDIL3, GNA14, NPVF, IFNA6,
ART5, OLIG2, PON1, FMNL1, PTCHD3, KCNA4, FAM90A16, GRM3, IRS4, PRSS54, CPLX3, ZNF536, EPS8L1, CLEC3A, CHRFAM7A, TAS2R38, PRSS3, CCKAR, RNASE2, FLT4, ELAVL2, KRTAP10-8, USP44, SACK1C, OPRK1,
MMP24, ATP8B5P, HERC6, RARB, S100A9, ASPG, PRSS3P2, CDH12, RASAL3, LAMP5, PLEK2, ENPP6, GPR158, NACAD, RET, SMPX, IKZF3, CLDN19, GRIN1, PAH, SERINC2, KCNAB1, CSH2, MAST1, RPL3L,
CRP, PROK1, FOLH1, ATP13A5, FREM3, TRPC6, DEFB123, GZMB, LILRA4, P2RY4, CA11, ABCA4, PLEKHB1, PCP4, ELF4, DUSP26, UNC5C, FUT2BP, CST5, LILRA3, TNFSF8, FAM184B, CRHBP, TPD52L1, SLC12A5,
PMAIP1, NPY2R, MOGAT1, GRID2, BSND, RETNLB, GAST, GRXCR1, SLC12A8, NR1I3, GPX3, KRTAP9-2, PTPN7, TRPA1, CYSLTR2, LPAR3, NANOGP1, TDRD1, FAM90A15, FRZB, MAP3K1, POM121L2, KRTAP9-7, PRR15, DTHD1,
LTBP1, LYSMD2, CDCP1, SLC4A10, TRIM15, FZD3
